Gene list: adipose tissue
Species: Homo sapiens
Database: Harmonizome dataset HPA Tissue Gene Expression Profiles
Description: Connective tissue in which fat is stored and which has the cells distended by droplets of fat. (BRENDA Tissue and Enzyme Source Ontology, BTO_0001487)
Set type: tissue
Association: gene-tissue associations by differential expression of gene across tissues
Measurement: gene expression by RNA-seq

High expression (909):
VKORC1L1, GYG2, AZI2, ELMOD3, LIPE, PNPLA2, AOC2, MIR3654, FZD4, ACACB, PLIN1, POLR2E, ITSN1, C19orf12, ITGB1BP1, AIFM2, TRARG1, GPR146, CCDC107, PLAC9, SMIM3, PRKAR2B, SLC7A10, HACD2, POLN,
FASN, PDXK, PLIN4, BTNL9, SEMA3G, TIMP4, PRXL2A, CLDN5, HEBP2, SLC29A4, SPATA9, TNN, SLC25A51, VEGFB, TNMD, SESTD1, CIDEA, FABP4, MMD, BCAP31, ZNF436-AS1, CD300LG, KIF25, CDKN2C, ASPH,
MEDAG, RBP7, PLAAT5, RDH5, EHD2, PFKFB3, GFPT2, C1QTNF1, LGALS12, WDPCP, CFD, GPR180, FAM76A, GPX4, LEP, SOD3, PTEN, GPAM, MYO1C, GPATCH11, FAM241A, ADIPOQ, SIK2, GPIHBP1, AQP7,
PLAAT3, LRP1, GPX1, TBC1D16, NMT2, PDE3B, WNT11, ACVR1C, TNS2, TMEM132C, DGAT2, SLC25A16, NMB, CAPN11, EBF1, DCUN1D3, AGPAT2, CDC42EP2, TFE3, CD36, GLUL, SCD, PEX19, SPRY2, PTX3,
GCOM1, FAM110D, LPL, STAT5A, USP33, EBF2, SLC66A2, EMC3, CIDEC, SOX18, TGFBR2, BOK, TMEM204, KCNIP2, LDLRAD2, CD248, SLC66A1LP, WIZ, CNTFR, DPT, SLC25A33, BCL9L, SPX, PLXNA4, CEP63,
ADIRF, ANKRD53, ADAMTS15, FKBP5, ADAMTS4, VTI1B, AOC3, TACC1, PPARG, KLB, TWIST2, GSC, DHDDS, PHLDB1, CEBPA, ABCD2, TK2, RNF130, RETSAT, SHOX2, NPR1, SPSB1, ESYT1, GRK3, PROKR1,
EIF4EBP2, APOLD1, RRAGC, ITGA7, GPR4, ASPNAT, PCOLCE2, CSF1, RHOXF1, GSN, MAPK11, UBA2, ORMDL3, FADS3, HSPG2, SLC19A3, FAM180B, PPP2R1B, SORBS3, EPB41L2, CYGB, C2orf66, FHL5, INHBB, SH3GLB1,
ARHGEF15, ELOVL5, TMEM135, FBXO31, SYNE3, ELOVL3, MCAM, SAA2, MOCS1, HCAR1, ROCK2, ABHD15, TESK1, SPTBN1, ACSL1, RASD1, SCRN2, LGI4, KIF26A, SAA1, ITIH5, CSPG4, C14orf180, ADAMTS9, NOTCH4,
PKD1L1, AMOTL2, ADGRL4, PTPRS, LOX, C2CD4B, VWF, POLR2L, SLC25A1, PIK3CA, AKAP12, THRSP, FAM228A, HAS1, COL25A1, ADIPOR2, IHO1, USP53, SPRY1, CALB2, HIPK3, USHBP1, GPD1, MDFI, ABLIM3,
GALNT15, PTCHD3, ECHDC1, AKR1C2, GHR, STOM, MECR, EYS, LHX6, MRAP, ECM2, PALMD, PDK4, AVPR2, SLC1A5, EEPD1, CYB5R3, DEPP1, LVRN, IRX6, FAM47E-STBD1, COL5A3, PC, GARIN1A, APOD,
MAP7D3, MYC, COPZ2, FAM89A, HRCT1, CHST12, ARHGEF7, PPP1R1A, RBFA, PISD, ANGPTL4, HK2, CENPB, LAMB1, SHANK3, CAVIN1, STEAP4, SLC7A6, CYP26B1, S100B, HAS2, PLTP, TCF15, SCN4B, ADH1B,
CBLN1, F8, ADCY3, NRP1, G0S2, FBLN2, RTN4, PROCR, S1PR1, F8A3, MMP19, ACO1, SRPX, ADAMTS12, BCAR3, PRRT4, ARC, CTIF, PEAR1, SCN4A, MGAT1, ANGPTL8, CDH20, ABL2, FBN1,
BTBD6, SLC19A2, SLC5A6, HSD17B1, TH, FAH, HSPA12B, SVEP1, EGFLAM, GBE1, RASIP1, C8orf44-SGK3, CDH23, EPB42, MTURN, PRR5, HIC1, BCL6B, ANO6, ACKR3, SCARA5, THAP2, RHOQ, ALDH2, GGT5,
MEOX2, AKT1S1, PIEZO1, STAT3, CDO1, NRN1, IRS2, SOCS3, PEX11A, THSD7B, RRP15, PFKFB1, KANK4, DTD2, PALM, SLC17A7, TXNIP, KIAA0040, TLNRD1, ROBO4, EBF3, CAV2, PXDNL, RPGR, SBK3,
STS, CAVIN3, KCNB1, RBP4, MRAS, CALCRL, OR2B11, ECHDC3, FGF2, ITPKC, F8A2, TMEM256-PLSCR3, SHC1, CERT1, MYOC, LOXHD1, MDFIC, THBS4, SNCG, AKR1C1, CCNP, ANKRD40, CCDC85B, NMUR1, LBP,
ACOT2, TMTC1, ARHGAP20, CHRDL1, UGP2, CLMP, PICALM, RCL1, SLC39A12, ANGPT4, INPP5K, LYVE1, FFAR3, MAGEA9, BCL6, MESP1, PREX2, DLC1, ZNF117, LY6K, PHLDA3, MS4A4E, MOB3C, CLDND2, ABHD5,
ANXA6, TP53I11, MAP1LC3A, PDE1B, EMP1, MEST, CCR10, YWHAG, MT1A, CEBPD, TLCD2, LRFN4, NGFR, CLEC3B, KLF2, MAGEA12, ANGPTL2, ATOSA, TLN1, COA8, NPY5R, HEPACAM, FPGT-TNNI3K, MGLL, ADCY6,
ERV3-1, RTN3, MMRN2, SLC35G2, IL6, BNIP3L, EPB41L4A-AS2, APMAP, GRINA, CCDC85A, TUBB6, TCF7L1, FAM50A, GNG10, SAR1A, ADRB2, CABP1, TMEM100, PYGL, ADM, HSD17B13, TMEM218, GFRA1, MTHFD1, CLEC4G,
ADRA1A, MEOX1, ADAMTSL4-AS1, NRIP1, GNG11, PRDX6, RAMP2, CASKIN2, SPRY4, OR51E1, SNN, STARD8, PTRH1, GPX3, IMPDH1, UPK2, H2AJ, GABRE, LAMA4, FRMD4A, SLCO1C1, AFAP1L1, LMNA, ZNF575, DIPK2B,
C2CD2, ECE1, TWIST1, NTRK3, KRT79, ZFAND5, FITM2, GYS2, TAOK2, PXDN, SLIT3, RASL10B, CTSL, CAVIN2, PRXL2C, MT1M, ACSM5, CXCL3, ATOH8, NATD1, LINC00632, AACS, PDGFB, PMEPA1, CFHR3,
ME1, PKN3, CD93, DLL4, GPAT2, SH3D19, PRG4, MAP3K6, AVPR1A, DBX2, PFDN2, NNMT, SORBS1, DOCK11, LAMC1, APBB2, COL4A1, MYO1H, ARID5B, HEPN1, AKT2, MGST1, SSB, KANK3, STX11,
C2CD4C, ANO3, TIPARP, CCN5, CCDC86, TOB2, CFHR4, NFIB, TLR4, FGF16, FMO2, NOTCH3, CRH, RFTN2, MCF2L, RHOB, CCDC71L, F13A1, TPTE, C11orf96, KLHL10, NFU1, CUTC, CNR1, UTS2B,
MPZ, CCDC92, LRP3, TNS1, SRPX2, PSMD8, LHCGR, ZNF189, CSDE1, CAV1, KCNK15, FZD9, THBD, KLF9, CHST3, PRICKLE2, CCN3, KCNE5, VIT, NOVA2, SLC10A6, ZP1, IL2RA, ABCA9, KLF15,
IGF2R, NIPSNAP3B, C1QTNF9, RASA3, CD163, RAPGEF3, PDE2A, GRIN2B, GDPD5, KLHL30, CHST7, CLEC14A, TMC2, HILPDA, CALCOCO2, FKBP1C, CD34, ZNF219, GPER1, PPM1B, FERMT2, TAF5L, TNIP1, TUSC1, DMRT3,
CDH5, ADH1A, CSAD, SV2B, PPP3R1, TBX15, MSX1, FOXO1, CD151, TF, SLC14A2, IGF1, VSIG4, FTH1, ADISSP, KIAA0408, CD209, SLC25A18, TNXB, HP, LZTS2, GLYAT, PTPN11, BAG5, C3,
PLIN5, ELAPOR2, TNFRSF4, EPAS1, CAMK1, WNT3, KLHL26, UFSP1, URB2, ABCA8, DCLK1, LHFPL6, PDAP1, FOLR2, CYTH3, TTC36, ADGRF5, SLC25A52, NEK7, RBM28, OSTM1, KLHL31, KCTD20, ADRA2A, PLVAP,
CDR1, PML, CCM2L, SELENOS, NDUFA7, PLEKHA4, ANGPT1, LOXL2, EGFL7, PHC2, KLF14, TBX18, EIF4E3, SMIM17, ALDOC, VEGFD, FCN2, VAX2, CRIM1, HSPB2-C11orf52, ADCY4, FOSL1, ACKR2, FAM199X, TM4SF18,
EFNB1, JCAD, SCARF1, LIFR, TIE1, PRRX2, SLCO4A1, TAMALIN, MICOS10-NBL1, THBS1, NR1H3, PALM2AKAP2, ZFP36, GPBAR1, ABHD1, CRK, MYO16, CALHM5, IL1B, ABCA1, NWD2, TSGA10, TBC1D9B, TSPAN14, MXD4,
MT2A, STAB1, SEC14L1, MEGF8, STX12, JAG2, ABCD1, C6orf120, EVA1B, RHOBTB3, GPC3, BPNT2, NNAT, MYADM, CCDC50, CCDC178, FOSB, DKK1, ERG, MLXIPL, HSPB6, PXDC1, GPR84, GPR42, NOVA1,
PDZD2, RASGRF2, ABCC9, RGCC, ITGB1, ZNF106, COX7A1, ZBTB16, GNAI1, IL6ST, ITGB5, STOX1, LRRC70, C5AR1, FBXL18, CDKN1C, VIM, COL4A2, APOL5, FOXO3, SNX21, FGF18, PI16, LRRC8C, FBXO27,
TMEM88, ACKR1, ALPK3, TIMP3, ROM1, SOX17, DSE, ADRA2B, CXCR1, PTGER3, TBXA2R, UGT2B4, TMEM255B, CPLX1, RFLNB, PCDHB17P, CETP, RXRA, ECHS1, PLXND1, LGALS1, PLEKHG5, SHROOM4, IRAK3, LONRF1,
CYP4B1, IQSEC3, PCGF6, UAP1, CCL18, CAT, SYNPO, MRPL30, AHCTF1, SUN2, PPP1R14A, HSPB7, NOTCH1, IL10, GYPC, FCAR, KLHL25, KCNA2, OSR1, DHRS12, ZDHHC8, CEBPB, TP53I13, SGCG, PCDHB2,
NAMPTP1, CATSPERT, AGTR1, ANXA5, RFX8, SAA4, MAN1A1, CCDC3, AIDA, SLC2A4RG, CILP2, NUDT16, MEX3D, SLC31A2, SLC25A25, CADM2, VGF, TRIO, DOC2B, MRPL41, EFEMP1, MYCT1, SASH1, KCNAB1, BHMT2,
FST, CILP, JUND, MARCO, RPLP2, OSBPL1A, CCDC124, LRR1, ANGPTL5, CXCL2, TBXT, AHNAK, COQ8A, CLMN, NOX4, NUCB1, TNFRSF8, FGF10, EDN1, GLDN, NQO2, XG, HTRA3, ALDH4A1, MATN4,
MTIF3, DBH, SETD7, ADAMTS2, ACOT1, ILRUN, PCYOX1, UBL4B, TMEM170B, GJA4, ANO2, FFAR4, CYP2A6, NUMBL, JDP2, JHY, DOCK6, IL1R1, VGLL3, CLVS1, EN1, ITIH3, FBXL3, FSTL1, PTPMT1,
RRAS, ATL3, TYRO3, OSMR, KLF11, LILRB5, GFAP, SYDE1, NAMPT, CREB5, RAD51L3-RFFL, NOS3, WDR81, SPARC, TAL1, CLSTN2, FAM43A, PLEKHF1, TINAGL1, CD300E, ACACA, CXCL12, ZNF385D, INSIG1, TNFSF12,
CSPG5, ADAMTS1, COL15A1, SLC1A3, PLPP1, MCCC1, SCGB2A2, LRRN4CL, ADAMTS16

Low expression (243):
IFNLR1, MAP3K9, SLC9A7, FAM227B, NR6A1, RNF43, FHIP1A, ANKRD18A, ACMSD, DCAF11, RHD, HSDL2-AS1, PGAP2, WRNIP1, DLEU1, GARIN5A, EMC9, ACP1, CMAS, DNAAF3, ZNF165, LMO7, YEATS4, ODAD1, CNNM4,
CABLES2, SVOPL, H2AC15, VWDE, DCLRE1A, PPEF1, VWA7, ALOX12B, KLHL32, NPRL2, TIGD1, GPR143, DPP10, PROZ, MRPL48, STARD10, DAPL1, GSR, WDR59, PAFAH1B3, SSX2IP, TIGD3, C18ORF21, IGDCC3, BCOR,
HOOK1, KIAA0319L, NUP62CL, C1orf74, CAMSAP3, PATJ, SIPA1L3, ZBTB5, GOT2, CFAP43, BEX2, PARD6B, DNAJC4, ZNF619, CUTA, GID8, CCNI2, LCN12, PRKCZ, CDKL2, H2BC26, CLUL1, NIPSNAP1, NOTUM, MYLK2,
H1-3, KIF22, SLC35G5, ATP1B1, RAB11FIP4, ATP5MC2, SIRT4, PAK6, DCAF4, CDK6, DEPDC4, PLGLB2, RNF113A, TADA1, TIMCC, XK, RNF167, GNMT, PDIK1L, TRAIP, SLAIN1, ERCC6, ZSWIM5, PLPP4, CEP72,
COG3, RAP1GAP, ACOT8, FAM169A, NMRAL1, NUP210, SPINT2, TBC1D29P, KRTAP5-2, MUCL3, TPD52, MCF2L2, UBBP4, FGD6, ZNF711, ACSM1, ZNF33B, GRIP1, DYNC2I2, CAPN9, ZNF710, NCOA2, RAB3IP, KDM8, DPM2,
DDX25, APEH, RALGPS1, NAXD, TSPOAP1, ZNF687, SARS2, SLC10A5, ZGLP1, ANKRD18B, TMEM177, ZDHHC13, RMI1, CEP85, H2AC8, LCMT1, CNOT7, ZNHIT3, SUDS3, CFAP276, TMEM123, MEIOC, WDR64, CHMP4B, RDH13,
LARGE2, GSTO2, CCNB1IP1, LMTK2, L3MBTL1, ZDHHC23, RAP1GAP2, MACO1, ERAL1, USP28, PARS2, PRPSAP2, GPR61, OSBP2, NAGS, CXADR, CCDC85C, SRP54, COL4A3, WDR88, NEK8, C6orf136, NAA40, POMK, TMEM97,
PIP4K2C, SH3GLB2, IL12B, MTRF1, DYM, UGT3A2, NSUN7, HINFP, RPS6KA5, ZNF280B, ABHD17C, GLDC, RIC3, RPS21, SNAP47, ALCAM, COMMD3, TSSK3, SHLD1, CNNM3, REPS1, NIF3L1, LIG1, ZACN, MED14,
SAXO5, RGS9, CREB3L4, TBC1D3B, PICK1, TBC1D22B, KIF26B, SUCO, ALOXE3, LRRC8D, ASCL4, GSK3A, RASSF7, NFYC, FANCF, UBL7, ORC2, CEP43, ARMCX5, POLB, TOMM34, TBC1D3C, ADGRV1, ARFGEF2, SLC25A38,
PM20D2, CCDC134, EEIG1, TMED3, GFM2, ZC3H8, EAPP, AHCY, CHDH, MADD, VANGL2, CUZD1, ZNF554, UXT, ESCO1, LSM14B, N4BP2, PTPA
